Organism: Nakaseomyces glabratus CBS 138
Source: Gene Ontology annotations
Aspect: molecular function
Evidence codes: ISM sequence model; ISO sequence orthology

Genes annotated directly (6):
- tA(UGC)1 (tRNA-Ala): enables, ISM PMID:9023104
- tA(UGC)6mt: enables, ISM PMID:9023104; ISO PMID:12527359
- tA(UGC)5 (tRNA-Ala): enables, ISM PMID:9023104
- tA(UGC)2 (tRNA-Ala): enables, ISM PMID:9023104
- tA(UGC)4 (tRNA-Ala): enables, ISM PMID:9023104
- tA(UGC)3 (tRNA-Ala): enables, ISM PMID:9023104

GO term: GCA codon-amino acid adaptor activity
A triplet codon-amino acid adaptor activity that recognizes a GCA codon.
Identifier: GO:0033455
Parent terms: is a triplet codon-amino acid adaptor activity
